Organism: Homo sapiens
Source: Harmonizome dataset HMDB Metabolites of Enzymes
Set type: metabolite
Association: protein-metabolite associations by manual literature curation
Measurement: association by literature curation

Genes (34):
PNPLA4, CD36, LIPE, MOGAT1, LIPA, P4HB, PNPLA3, CPT1A, MGLL, MOGAT2, APOA1, MTTP, PNLIP, PNLIPRP1, APOA4, DGAT1, CETP, LIPC, APOA5, LIPF, CES1, CPT2, APOE, CPT1B, DGAT2,
LIPG, LPL, APOB, SLC27A1, PLB1, PNLIPRP2, MOGAT3, APOC3, CEL

Gene list: TG(22:1(13Z)/20:3(5Z,8Z,11Z)/20:5(5Z,8Z,11Z,14Z,17Z))
Link: http://www.hmdb.ca/metabolites/HMDB51625
